Lipid peroxidation (LPO)
Therapeutic Target Database, clinical trial target



Drugs by highest clinical status
Phase 2: RAXOFELAST (modulator); T-817MA (modulator)
Discontinued in Phase 2: TAK-218 (modulator)
Discontinued in Phase 1: U-104067F (modulator)
Investigative: G009 (inhibitor)
